protein tyrosine kinase activity
Candida dubliniensis CD36, Gene Ontology annotations

Catalysis of the reaction: ATP + a protein tyrosine = ADP + protein tyrosine phosphate.

Identifier: GO:0004713
Synonyms: protein-tyrosine kinase activity
Parent terms: is a protein kinase activity
Aspect: molecular function
Evidence codes: IEA electronic annotation

Genes annotated directly (1):
- RIM11 (serine/threonine protein kinase): enables, IEA
